Organism: Homo sapiens
Source: Orphanet rare diseases and associated genes

Associated genes (1):
- MRPL44 (mitochondrial ribosomal protein L44): disease-causing germline mutation(s), PMID:23315540

Disease: Infantile hypertrophic cardiomyopathy due to MRPL44 deficiency
A rare mitochondrial oxidative phosphorylation disorder with complex I and IV deficiency characterized by hypertrophic cardiomyopathy, hepatic steatosis with elevated liver transaminases, exercise intolerance and muscle weakness. Neuro-opthalmological features (hemiplegic migraine, Leigh-like lesions on brain MRI, pigmentary retinopathy) have been reported later in life.
Identifier: ORPHA:352563
Parent terms: is a Mitochondrial disease with hypertrophic cardiomyopathy; is a Mitochondrial disorder due to a defect in mitochondrial protein synthesis
